Organism: Canis lupus familiaris
Source: Gene Ontology annotations
Aspect: biological process
Evidence codes: IEA electronic annotation

Genes annotated directly (1):
- NPPC (natriuretic peptide C): involved in, IEA

GO term: multicellular organismal locomotion
Locomotion in a multicellular organism, i.e. self-propelled movement of a multicellular organism from one location to another.
Identifier: GO:0071965
Parent terms: is a locomotion; is a multicellular organismal movement
